morphine receptor activity (GO:0038047)
Homo sapiens, miEAA, GO Annotations indirect mature

microRNAs (21):
hsa-miR-103a-3p, hsa-miR-107, hsa-miR-134-5p, hsa-miR-16-5p, hsa-miR-202-5p, hsa-miR-3124-3p, hsa-miR-337-3p, hsa-miR-3685, hsa-miR-384, hsa-miR-3927-5p, hsa-miR-4652-3p, hsa-miR-4743-3p, hsa-miR-4768-5p, hsa-miR-564, hsa-miR-627-3p, hsa-miR-6809-3p, hsa-miR-6817-3p, hsa-miR-6833-3p, hsa-miR-6845-3p, hsa-miR-6873-3p, hsa-miR-7110-3p
